# P02777 Succinate to proprionate conversion

Organism: Homo sapiens
Source: miEAA, miRWalk Pathways mature

microRNAs (5):
- hsa-let-7b-5p
- hsa-miR-155-5p
- hsa-miR-26b-5p
- hsa-miR-378a-3p
- hsa-miR-615-3p
